Organism: Homo sapiens
Source: DisGeNET, curated associations
Class: Neoplastic Process

Associated genes (5):
- TSC2 (TSC complex subunit 2): score 0.80; CTD, GENOMICS_ENGLAND, ORPHANET, UNIPROT; 5 papers
- TSC1 (TSC complex subunit 1): score 0.70; CTD, GENOMICS_ENGLAND, ORPHANET; 3 papers
- VEGFD (vascular endothelial growth factor D): score 0.39; CTD; 1 papers
- HES1 (hes family bHLH transcription factor 1): score 0.30; CTD; 1 papers
- JAG2 (jagged canonical Notch ligand 2): score 0.30; CTD; 1 papers

Disease: Lymphangioleiomyomatosis
UMLS: C0751674
